Cell type: Conventional dendritic cell(cDC), Lung
Species: Homo sapiens
Database: CellMarker 2.0
Cell Ontology: CL:0000990
Papers: Single-Cell Transcriptomic Analysis of Human Lung Provides Insights into the Pathobiology of Pulmonary Fibrosis. American journal of respiratory and critical care medicine 2019 (PMID 30554520) | Distinct developmental pathways from blood monocytes generate human lung macrophage diversity. Immunity 2021 (PMID 33382972)
Tissue: Lung
Condition: normal

Marker genes (5):
- CCL19 (C-C motif chemokine ligand 19): experiment (PMID 33382972)
- CCL22 (C-C motif chemokine ligand 22): experiment (PMID 33382972)
- CCR7 (C-C motif chemokine receptor 7): experiment (PMID 33382972)
- CLEC9A (C-type lectin domain containing 9A): experiment (PMID 30554520)
- EBI3 (Epstein-Barr virus induced 3): experiment (PMID 33382972)
